GOBP_POSITIVE_REGULATION_OF_CENTRIOLE_REPLICATION
Mus musculus, MSigDB 2026.2.Mm, GO biological process

positive regulation of centriole replication

Exact source: GO:0046601

Members (11):
Vps4b, Stil, Nup62, Cep295, Plk4, Poc1b, Cep120, Ccdc15, Cpap, Sass6, Ppp1r35
